microRNA set: GAAUUCU
Species: Homo sapiens
Database: miEAA, miRBase Seed family mature

microRNAs (1):
- hsa-miR-10393-5p
